# benign neoplasm

Organism: Homo sapiens
Source: DISEASES (Jensen lab), knowledge channel; confidence from 1 to 5

A disease of cellular proliferation that results in abnormal growths in the body which lack the ability to metastasize.

Genes annotated directly (3):
- LGALS7 (galectin 7): confidence 2, AmyCo
- ACTB (actin beta): confidence 2, AmyCo
- ACTG1 (actin gamma 1): confidence 2, AmyCo

Genes annotated directly: confidence 4, AmyCo (5):
- KRT5 (keratin 5)
- ODAM (odontogenic, ameloblast associated)
- KRT1 (keratin 1)
- KRT14 (keratin 14)
- PRL (prolactin)

Genes annotated directly: confidence 5, MedlinePlus (9):
SDHB CTNNB1 VHL APC SDHD SDHA TMEM127 RET KIF1B

Further genes annotated to more specific terms (59):
- ERBB3 (erb-b2 receptor tyrosine kinase 3)
- LAMA2 (laminin subunit alpha 2)
- KRAS (KRas proto-oncogene, GTPase)
- KMT2C (lysine methyltransferase 2C)
- SMARCB1 (SWI/SNF related BAF chromatin remodeling complex subunit B1)
- TSC2 (TSC complex subunit 2)
- RNF43 (ring finger protein 43)
- IDH1 (isocitrate dehydrogenase (NADP(+)) 1)
- AKT1 (AKT serine/threonine kinase 1)
- CCM2 (CCM2 scaffold protein)
- MET (MET proto-oncogene, receptor tyrosine kinase)
- RB1 (RB transcriptional corepressor 1)
- PTPN3 (protein tyrosine phosphatase non-receptor type 3)
- TP53 (tumor protein p53)
- PDCD10 (programmed cell death 10)
- ARAF (A-Raf proto-oncogene, serine/threonine kinase)
- ROBO2 (roundabout guidance receptor 2)
- SMAD4 (SMAD family member 4)
- BRCA2 (BRCA2 DNA repair associated)
- GNAS (GNAS complex locus)
- LZTR1 (leucine zipper like post translational regulator 1)
- HRAS (HRas proto-oncogene, GTPase)
- FAT1 (FAT atypical cadherin 1)
- ARID1A (AT-rich interaction domain 1A)
- ALX4 (ALX homeobox 4)
- LIFR (LIF receptor subunit alpha)
- EXT2 (exostosin glycosyltransferase 2)
- RADIL (Rap associating with DIL domain)
- EXT1 (exostosin glycosyltransferase 1)
- NDC80 (NDC80 kinetochore complex component)
- BRCA1 (BRCA1 DNA repair associated)
- NRAS (NRAS proto-oncogene, GTPase)
- BAP1 (BRCA1 associated deubiquitinase 1)
- TSC1 (TSC complex subunit 1)
- PHF21A (PHD finger protein 21A)
- NF2 (NF2, moesin-ezrin-radixin like (MERLIN) tumor suppressor)
- NF1 (neurofibromin 1)
- EGFR (epidermal growth factor receptor)
- PEG3 (paternally expressed 3)
- TERT (telomerase reverse transcriptase)
- CDKN2A (cyclin dependent kinase inhibitor 2A)
- CDK6 (cyclin dependent kinase 6)
- SDHC (succinate dehydrogenase complex subunit C)
- KLLN (killin, p53 regulated DNA replication inhibitor)
- IDH2 (isocitrate dehydrogenase (NADP(+)) 2)
- PIK3CA (phosphatidylinositol-4,5-bisphosphate 3-kinase catalytic subunit alpha)
- FGFR2 (fibroblast growth factor receptor 2)
- WWP1 (WW domain containing E3 ubiquitin protein ligase 1)
- PTEN (phosphatase and tensin homolog)
- SEC23B (SEC23 homolog B, COPII component)
- GLI3 (GLI family zinc finger 3)
- NOTCH1 (notch receptor 1)
- KRIT1 (KRIT1 ankyrin repeat containing)
- GNAQ (G protein subunit alpha q)
- PBRM1 (polybromo 1)
- MUTYH (mutY DNA glycosylase)
- PCDHA13 (protocadherin alpha 13)
- TEK (TEK receptor tyrosine kinase)
- BRAF (B-Raf proto-oncogene, serine/threonine kinase)

Identifier: DOID:0060072
Synonyms: benign neoplasms
Parent terms: is a disease of cellular proliferation
Child terms with annotated genes: cell type benign neoplasm (37); organ system benign neoplasm (65); hamartoma (12)
